LK2
Homo sapiens, Harmonizome dataset CCLE Cell Line Gene CNV Profiles

A immortal human cell line cell that has the characteristics: Human lung squamous cell carcinoma cell line.TKG0494 (Deposited from Tohoku Univ.). (Cell Line Ontology, CLO_0050064)

Set type: cell line
Association: gene-cell line associations by copy number variation of gene across cell lines
Measurement: copy number variation by microarray

High copy number (231):
CRNN, TMEM95, GAB1, KCTD11, MCTP2, VIRMA, MUC20, SASH1, PML, FLG2, FLG, CACNA1C, CRCT1, LCE5A, LCE3E, LCE3D, TCHH, RPTN, S100A11, TCHHL1, HRNR, C2CD4D, THEM4, RORC, LINGO4,
S100A10, LOC100132111, THEM5, MIR554, TUFT1, GNAQ, CGN, RPA1, MRPL9, RIIAD1, TDRKH, OAZ3, SNX27, CELF3, FCGR1CP, RALYL, MLLT11, C1orf56, CDC42SE1, SEMA6C, TIPE2, GABPB2, SETDB1, TNFAIP8L2-SCNM1, SCNM1,
LYSMD1, SELENBP1, PSMB4, POGZ, VPS72, ZNF687, PI4KB, TMOD4, RFX5, PSMD4, PIP5K1A, ROBO2, CERS2, ANXA9, BNIPL, PRUNE1, MINDY1, RLN2, AIG1, PCDHA8, PCDHA9, PCDHA1, PCDHA2, PCDHA3, PCDHA6,
PCDHA7, PCDHA5, PCDHA4, MTHFD2L, MYL2, VHRT, UNC5C, NKAIN3, FHIT, PPIAL4E, C2orf80, SEC22B, LCE3C, DDX4, GSTT4, H3C13, DOCK10, FCGR1A, H2BC20P, MECOM, LOC645166, MTMR11, SF3B4, SORD, LOC388692,
ESM1, GZMA, SLC38A9, PIK3CA, OTUD7B, IL31RA, GZMK, GPX8, MIR449A, CDC20B, MIR449B, MIR449C, MCIDAS, CCNO, H2BC21, H2AC20, H2AC21, PLEKHO1, NBPF15, NBPF14, MTREX, MIR5687, RNF138P1, PLPP1, DHX29,
LCE1B, LCE1A, PRPF3, C1orf54, ANP32E, APH1A, CA14, CIART, LCE2C, LCE2B, LCE2D, LCE3A, LCE2A, KPLCE, LCE4A, BOLA1, SV2A, VPS45, TCTN2, ECM1, FALEC, MRPS21, KPRP, LCE1F, CTSK,
CTSS, ENSA, GOLPH3L, ADAMTSL4, MCL1, MIR4257, HORMAD1, RUMY4, ANKRD20A12P, PPIAL4G, HSPB3, TARS2, RPRD2, OR51A4, MIR5087, NBPF10, SNX18, NFIA, CDC73, AQP7P3, GJA8, GJA5, MIR581, PCED1B-AS1, PCED1B,
GPHRB, HJV, PCDH9, MIR4698, PDZK1, POLR3C, PDIA3P1, CHD1L, RBM8A, NUDT17, GNRHR2, TXNIP, ACP6, BCL9, SLC38A4, LINC00938, GLIS3, GPHRA, CD160, ANKRD35, PIAS3, PEX11B, LINC00624, PRKAB2, FMO5,
LIX1L, ANKRD34A, POLR3GL, LRBA, ZCRB1, RACGAP1P1, DBX2, LCE1D, AMIGO2, PLEKHA8P1, ITGA10, LRRC69, ARL15, LOC728989, PDXDC1, LOC642929, LCE3B, PPHLN1, PRICKLE1, SLC38A2, SLC38A1, HYDIN2, NELL2, SCAF11, ARID2,
OR51A2, ANO6, TWF1, PUS7L, IRAK4, MUCL1

Low copy number (217):
GLI2, HS6ST3, DNAAF9, SLC43A2, BRDT, OR1I1, ZHX3, PSMC1, SMARCA2, LINC00607, CTRB2, NOS3, SPATA31C1, NRDE2, CDC45, DNMBP, XKR3, UGT3A2, CTNNA2, PRR20A, PRR20C, PRR20D, PRR20E, PRR20B, STXBP5-AS1,
SMG6, GATB, KCNH5, ANXA1, EIF3B, MAMDC2, GALNTL6, EYA2, PDZD8, OSBPL10, MPP7, TACR1, VIPR2, BLK, MBOAT1, SYTL5, ANKRD20A5P, CXADRP3, MIR3156-2, MAN1A1, CEP76, CIDEA, AFG3L2, TUBB6, PTPN2,
PSMG2, CHMP1B, CYP4F35P, MIR4526, POTEC, PRELID3A, SPIRE1, SEH1L, MPPE1, DAOA, DAOA-AS1, MIR5190, LDLRAD4-AS1, TGFBR3, CEP192, GNAL, MC2R, ZNF519, MC5R, CRHR1, RELN, TENM3, HSD3BP4, MIMS1, CHLSN,
SLIT3, ANKRD30B, LMTK2, RNMT, ERBB4, PDE4D, ELMO1, PCDH11X, LINC01310, NRG1, MYLK2, TPX2, CLIC5, MIR3193, ID1, HCK, DUSP15, BCL2L1, COX4I2, FOXS1, HM13-AS1, MYO5B, MIR1257, MC3R, CCM2L,
SLC8A1, C18orf61, MCTS2, HM13, LINC00028, TM9SF4, MIMS2, GCNT7, FAM209A, FAM209B, RTF2, CSTF1, CASS4, AURKA, SUMO1P1, POFUT1, PDRG1, PLAGL2, TSPYL3, TTLL9, XKR7, COMMD7, ZNF217, DEFB124, REM1,
DEFB123, CIMIP1, CBLN4, SALL4, TFAP2C, DEFB119, SPO11, PFDN4, MTRNR2L3, ZFP64, MCF2L, DEFB121, ZBP1, DEFB122, TP53, DEFB118, MAPRE1, C20orf203, RBM38, LDLRAD4, MIR4325, KIF3B, LOC440040, ASXL1, PPP4R1L,
MIR548O2, MIR4532, MIR3194, BPIFB2, DPM1, PMEPA1, PCK1, MOCS3, MIR645, BPIFA4P, BPIFA2, KCNG1, BPIFB6, BCAS4, RIPOR3, PARD6B, BPIFB3, NCOA3, LOC149950, CTCFL, BMP7, SPATA2, LOC100131496, RAE1, TRERNA1,
PEDS1-UBE2V1, UBE2V1, PEDS1, CEBPB, BPIFA1, BPIFB1, XYLT1, GNAS, GNAS-AS1, MIR296, MIR298, DNMT3B, MIR3616, LOC100506384, DOK5, RNF114, CYP24A1, KCNK15, CCN5, JAKMIP2, STX16-NPEPL1, NPEPL1, STX16, ZMYND8, ADNP,
ROMO1, NFS1, RAB22A, SNTA1, MIR3646, TTPAL, DEFB116, SNORD12B, SNORD12C, ZFAS1, SNORD12, BPIFA3, SUN5, MIR4533, BPIFB4, DMBT1, OSER1-DT
